Organism: Homo sapiens
Source: Human Phenotype Ontology gene annotations

Genes with this phenotype in their diseases (147):
- AARS1 (alanyl-tRNA synthetase 1): Charcot-Marie-Tooth disease axonal type 2N (OMIM:613287)
- ABCD3 (ATP binding cassette subfamily D member 3): Oculopharyngodistal myopathy (ORPHA:98897, occasional)
- ACTA1 (actin alpha 1, skeletal muscle): Typical nemaline myopathy (ORPHA:171436, frequent); Scapulohumeroperoneal Myopathy (OMIM:616852); Congenital fiber-type disproportion myopathy (ORPHA:2020, occasional)
- ACTN2 (actinin alpha 2): myopathy, distal, 6, adult-onset, autosomal dominant (OMIM:618655)
- ADSS1 (adenylosuccinate synthase 1): Adenylosuccinate synthetase-like 1-related distal myopathy (ORPHA:482601, frequent)
- ALDH18A1 (aldehyde dehydrogenase 18 family member A1): autosomal recessive complex spastic paraplegia type 9B (OMIM:616586, occasional)
- ANG (angiogenin): Amyotrophic lateral sclerosis (ORPHA:803, occasional)
- ANXA11 (annexin A11): Amyotrophic lateral sclerosis (ORPHA:803, occasional)
- ARHGAP19 (Rho GTPase activating protein 19): Charcot-Marie-Tooth disease type 2KK (OMIM:621466, 11/11)
- ATL1 (atlastin GTPase 1): Hereditary sensory and autonomic neuropathy type 1 (ORPHA:36386, frequent)
- ATL3 (atlastin GTPase 3): Hereditary sensory and autonomic neuropathy type 1 (ORPHA:36386, frequent)
- ATP1A1 (ATPase Na+/K+ transporting subunit alpha 1): Charcot-Marie-tooth disease, axonal, type 2DD (OMIM:618036)
- ATXN2 (ataxin 2): Amyotrophic lateral sclerosis (ORPHA:803, occasional)
- BAG3 (BAG cochaperone 3): autosomal dominant distal hereditary motor neuronopathy 15 (OMIM:621094, 6/8)
- BSCL2 (BSCL2 lipid droplet biogenesis associated, seipin): Autosomal dominant spastic paraplegia type 17 (ORPHA:100998, frequent)
- CADM3 (cell adhesion molecule 3): Charcot-Marie-Tooth disease, axonal, type 2FF (OMIM:619519, 3/4)
- CCNF (cyclin F): Amyotrophic lateral sclerosis (ORPHA:803, occasional)
- CFAP410 (cilia and flagella associated protein 410): Amyotrophic lateral sclerosis (ORPHA:803, occasional)
- CFL2 (cofilin 2): Typical nemaline myopathy (ORPHA:171436, frequent)
- CHCHD10 (coiled-coil-helix-coiled-coil-helix domain containing 10): Amyotrophic lateral sclerosis (ORPHA:803, occasional)
- CHMP2B (charged multivesicular body protein 2B): Amyotrophic lateral sclerosis (ORPHA:803, occasional)
- COA7 (cytochrome c oxidase assembly factor 7): spinocerebellar ataxia, autosomal recessive, with axonal neuropathy 3 (OMIM:618387)
- COL12A1 (collagen type XII alpha 1 chain): Bethlem muscular dystrophy (ORPHA:610, occasional)
- COL6A1 (collagen type VI alpha 1 chain): Bethlem muscular dystrophy (ORPHA:610, occasional)
- COL6A2 (collagen type VI alpha 2 chain): Bethlem muscular dystrophy (ORPHA:610, occasional)
- COL6A3 (collagen type VI alpha 3 chain): Bethlem muscular dystrophy (ORPHA:610, occasional)
- COX20 (cytochrome c oxidase assembly factor COX20): mitochondrial complex IV deficiency, nuclear type 11 (OMIM:619054, 1/2)
- COX6A1 (cytochrome c oxidase subunit 6A1): Charcot-Marie-Tooth disease recessive intermediate D (OMIM:616039)
- CRYAB (crystallin alpha B): Alpha-B crystallin-related late-onset myopathy (ORPHA:399058, frequent)
- DAO (D-amino acid oxidase): Amyotrophic lateral sclerosis (ORPHA:803, occasional)
- DCTN1 (dynactin subunit 1): Amyotrophic lateral sclerosis (ORPHA:803, occasional)
- DES (desmin): neurogenic scapuloperoneal syndrome Kaeser type (OMIM:181400, 2/15)
- DNAJB2 (DnaJ heat shock protein family (Hsp40) member B2): neuronopathy, distal hereditary motor, autosomal recessive 5 (OMIM:614881, 3/3)
- DNMT3B (DNA methyltransferase 3 beta): Facioscapulohumeral dystrophy (ORPHA:269, frequent)
- DST (dystonin): lethal congenital contracture syndrome 12 (OMIM:621511, 1/1)
- DUX4 (double homeobox 4): Facioscapulohumeral dystrophy (ORPHA:269, frequent)
- DUX4L1 (double homeobox 4 like 1 (pseudogene)): Facioscapulohumeral dystrophy (ORPHA:269, frequent)
- DYSF (dysferlin): Miyoshi myopathy (ORPHA:45448, occasional)
- EGR2 (early growth response 2): Charcot-Marie-Tooth disease type 1D (OMIM:607678, 1/1); Charcot-Marie-Tooth disease type 3 (OMIM:145900)
- ERBB4 (erb-b2 receptor tyrosine kinase 4): Amyotrophic lateral sclerosis (ORPHA:803, occasional)
- FA2H (fatty acid 2-hydroxylase): Autosomal recessive spastic paraplegia type 35 (ORPHA:171629, very frequent)
- FHL1 (four and a half LIM domains 1): X-Linked Scapuloperoneal Muscular Dystrophy (OMIM:300695, 13/13)
- FIG4 (FIG4 phosphoinositide 5-phosphatase): Amyotrophic lateral sclerosis (ORPHA:803, occasional)
- FLNC (filamin C): FLNC-related handgrip and calf weakness-distal myopathy (ORPHA:63273, frequent)
- FRG1 (FSHD region gene 1): Facioscapulohumeral dystrophy (ORPHA:269, frequent)
- FUS (FUS DNA/RNA binding protein): Amyotrophic lateral sclerosis (ORPHA:803, occasional)
- GBF1 (golgi brefeldin A resistant guanine nucleotide exchange factor 1): Charcot-Marie-Tooth Disease, axonal, type 2GG (OMIM:606483, 5/14)
- GDAP1 (ganglioside induced differentiation associated protein 1): Charcot-Marie-Tooth disease recessive intermediate A (OMIM:608340)
- GIPC1 (GIPC PDZ domain containing family member 1): Oculopharyngodistal myopathy (ORPHA:98897, occasional)
- GJB1 (gap junction protein beta 1): X-linked progressive cerebellar ataxia (ORPHA:1175, occasional)
- GLE1 (GLE1 RNA export mediator): Amyotrophic lateral sclerosis (ORPHA:803, occasional)
- GLT8D1 (glycosyltransferase 8 domain containing 1): Amyotrophic lateral sclerosis (ORPHA:803, occasional)
- GNB2 (G protein subunit beta 2): neurodevelopmental disorder with hypotonia and dysmorphic facies (OMIM:619503, 1/12)
- GNE (glucosamine (UDP-N-acetyl)-2-epimerase/N-acetylmannosamine kinase): GNE myopathy (ORPHA:602, very frequent)
- GYG1 (glycogenin 1): Glycogen storage disease with severe cardiomyopathy due to glycogenin deficiency (ORPHA:263297, frequent)
- HACD1 (3-hydroxyacyl-CoA dehydratase 1): Congenital fiber-type disproportion myopathy (ORPHA:2020, occasional)
- HINT1 (histidine triad nucleotide binding protein 1): Autosomal recessive axonal neuropathy with neuromyotonia (ORPHA:324442, occasional); Gamstorp-Wohlfart syndrome (OMIM:137200)
- HNRNPA1 (heterogeneous nuclear ribonucleoprotein A1): inclusion body myopathy with early-onset Paget disease with or without frontotemporal dementia 3 (OMIM:615424, 5/5); Amyotrophic lateral sclerosis (ORPHA:803, occasional)
- HSPB1 (heat shock protein family B (small) member 1): Charcot-Marie-Tooth disease axonal type 2F (OMIM:606595)
- HSPB8 (heat shock protein family B (small) member 8): myopathy, myofibrillar, 13, with rimmed vacuoles (OMIM:621078, 7/7)
- IGHMBP2 (immunoglobulin mu DNA binding protein 2): Charcot-Marie-Tooth disease axonal type 2S (OMIM:616155)
- INF2 (inverted formin 2): Charcot-Marie-Tooth disease dominant intermediate E (OMIM:614455)
- ITGA7 (integrin subunit alpha 7): Congenital fiber-type disproportion myopathy (ORPHA:2020, occasional)
- JAG1 (jagged canonical Notch ligand 1): Charcot-Marie-Tooth disease, axonal, Type 2HH (OMIM:619574, 1/8)
- KARS1 (lysyl-tRNA synthetase 1): Charcot-Marie-Tooth disease recessive intermediate B (OMIM:613641)
- KIF1A (kinesin family member 1A): neuropathy, hereditary sensory, type 2C (OMIM:614213, 4/4)
- KIF1B (kinesin family member 1B): Charcot-Marie-Tooth disease type 2A1 (OMIM:118210)
- KLHL41 (kelch like family member 41): Typical nemaline myopathy (ORPHA:171436, frequent)
- KY (kyphoscoliosis peptidase): myofibrillar myopathy 7 (OMIM:617114, 1/1)
- LBR (lamin B receptor): Pelger-Huet anomaly (OMIM:169400, 1/1)
- LDB3 (LIM domain binding 3): Late-onset distal myopathy, Markesbery-Griggs type (ORPHA:98912, very rare)
- LIG3 (DNA ligase 3): Mitochondrial neurogastrointestinal encephalomyopathy (ORPHA:298, frequent)
- LMNA (lamin A/C): Emery-Dreifuss muscular dystrophy 2, autosomal dominant (OMIM:181350, 1/1); Charcot-Marie-Tooth disease type 2B1 (OMIM:605588)
- LMOD3 (leiomodin 3): Typical nemaline myopathy (ORPHA:171436, frequent)
- LRP12 (LDL receptor related protein 12): oculopharyngodistal myopathy 1 (OMIM:164310); Oculopharyngodistal myopathy (ORPHA:98897, occasional); Amyotrophic lateral sclerosis (ORPHA:803, occasional)
- LRSAM1 (leucine rich repeat and sterile alpha motif containing 1): Charcot-Marie-Tooth disease axonal type 2P (OMIM:614436)
- LYST (lysosomal trafficking regulator): Chediak-Higashi syndrome (OMIM:214500)
- MAP3K20 (mitogen-activated protein kinase kinase kinase 20): Congenital fiber-type disproportion myopathy (ORPHA:2020, occasional)
- MARS1 (methionyl-tRNA synthetase 1): Charcot-Marie-Tooth disease axonal type 2U (OMIM:616280)
- MATR3 (matrin 3): Amyotrophic lateral sclerosis (ORPHA:803, occasional)
- MCM3AP (minichromosome maintenance complex component 3 associated protein): peripheral neuropathy, autosomal recessive, with or without impaired intellectual development (OMIM:618124)
- MFN2 (mitofusin 2): Charcot-Marie-Tooth disease type 2A2 (OMIM:609260); Charcot-Marie-Tooth disease, axonal, autosomal recessive, type 2a2b; (OMIM:617087); Autosomal dominant Charcot-Marie-Tooth disease type 2A2 (ORPHA:99947, very frequent)
- MME (membrane metalloendopeptidase): Charcot-Marie-Tooth disease axonal type 2T (OMIM:617017); Spinocerebellar ataxia type 43 (ORPHA:497764, frequent)
- MORC2 (MORC family CW-type zinc finger 2): Charcot-Marie-Tooth disease axonal type 2Z (OMIM:616688, 3/4); Autosomal dominant Charcot-Marie-Tooth disease type 2Z (ORPHA:466768, occasional)
- MPV17 (mitochondrial inner membrane protein MPV17): Charcot-Marie-Tooth disease, axonal, type 2EE (OMIM:618400); mitochondrial DNA depletion syndrome 6 (hepatocerebral type) (OMIM:256810, 2/2)
- MPZ (myelin protein zero): Charcot-Marie-Tooth disease type 1B (OMIM:118200); Charcot-Marie-Tooth disease type 2J (OMIM:607736); Charcot-Marie-Tooth disease type 3 (OMIM:145900)
- MTRFR (mitochondrial translation release factor in rescue): hereditary spastic paraplegia 55 (OMIM:615035, 1/2); Autosomal recessive spastic paraplegia type 55 (ORPHA:320375, frequent)
- MYH7 (myosin heavy chain 7): Laing distal myopathy (ORPHA:59135, very frequent)
- MYL2 (myosin light chain 2): Congenital fiber-type disproportion myopathy (ORPHA:2020, occasional)
- MYOT (myotilin): Distal myotilinopathy (ORPHA:98911, frequent)
- NEB (nebulin): nemaline myopathy 2 (OMIM:256030, 5/7); Typical nemaline myopathy (ORPHA:171436, frequent); Autosomal recessive distal nebulin myopathy (ORPHA:399103, frequent)
- NEFH (neurofilament heavy chain): Amyotrophic lateral sclerosis (ORPHA:803, occasional)
- NEFL (neurofilament light chain): Charcot-Marie-Tooth disease type 2E (OMIM:607684); Charcot-Marie-Tooth disease type 1F (ORPHA:101085, frequent)
- NEK1 (NIMA related kinase 1): Amyotrophic lateral sclerosis (ORPHA:803, occasional)
- NF2 (NF2, moesin-ezrin-radixin like (MERLIN) tumor suppressor): Full NF2-related schwannomatosis (ORPHA:637, occasional)
- NOTCH2NLC (notch 2 N-terminal like C): Oculopharyngodistal myopathy (ORPHA:98897, occasional)
- NUTM2B-AS1 (NUTM2B antisense RNA 1): Oculopharyngodistal myopathy (ORPHA:98897, occasional)
- OPTN (optineurin): Amyotrophic lateral sclerosis (ORPHA:803, occasional)
- ORAI1 (ORAI calcium release-activated calcium modulator 1): myopathy, tubular aggregate, 2 (OMIM:615883)
- PFN1 (profilin 1): Amyotrophic lateral sclerosis (ORPHA:803, occasional)
- PLIN4 (perilipin 4): vacuolar Neuromyopathy (OMIM:601846)
- PMP22 (peripheral myelin protein 22): Charcot-Marie-Tooth disease type 1E (OMIM:118300, 1/1); Charcot-Marie-Tooth disease type 1E (ORPHA:90658, frequent); Charcot-Marie-Tooth disease type 1A (OMIM:118220); 1 more
- PNPLA2 (patatin like domain 2, triacylglycerol lipase): Neutral lipid storage disease with myopathy (ORPHA:98908, occasional)
- POLG (DNA polymerase gamma, catalytic subunit): Mitochondrial neurogastrointestinal encephalomyopathy (ORPHA:298, frequent)
- PRPH (peripherin): Amyotrophic lateral sclerosis (ORPHA:803, occasional)
- PRX (periaxin): Charcot-Marie-Tooth disease type 3 (OMIM:145900)
- PTRHD1 (peptidyl-tRNA hydrolase domain containing 1): neurodevelopmental disorder with early-onset parkinsonism and behavioral abnormalities (OMIM:620747, 1/1)
- RAB7A (RAB7A, member RAS oncogene family): Charcot-Marie-Tooth disease type 2B (OMIM:600882)
- RAI1 (retinoic acid induced 1): PMP22-RAI1 contiguous gene duplication syndrome (ORPHA:477817, frequent)
- REEP1 (receptor accessory protein 1): spinal muscular atrophy, distal, autosomal recessive, 6 (OMIM:620011, 1/1)
- RILPL1 (Rab interacting lysosomal protein like 1): Oculopharyngodistal myopathy (ORPHA:98897, occasional)
- RRM2B (ribonucleotide reductase regulatory TP53 inducible subunit M2B): Mitochondrial neurogastrointestinal encephalomyopathy (ORPHA:298, frequent)
- RTN2 (reticulon 2): neuronopathy, distal hereditary motor, autosomal recessive 11, with spasticity (OMIM:620854, 11/13)
- SACS (sacsin molecular chaperone): Autosomal recessive spastic ataxia of Charlevoix-Saguenay (ORPHA:98, occasional)
- SBF2 (SET binding factor 2): Charcot-Marie-Tooth disease type 4B2 (OMIM:604563)
- SCO2 (synthesis of cytochrome C oxidase 2): Autosomal recessive axonal Charcot-Marie-Tooth disease due to copper metabolism defect (ORPHA:521411, frequent)
- SELENON (selenoprotein N): Congenital fiber-type disproportion myopathy (ORPHA:2020, occasional)
- SH3TC2 (SH3 domain and tetratricopeptide repeats 2): Charcot-Marie-Tooth disease type 4C (ORPHA:99949, frequent)
- SIGMAR1 (sigma receptor chaperone 1): autosomal recessive distal spinal muscular atrophy 2 (OMIM:605726, 3/3)
- SLC12A6 (solute carrier family 12 member 6): Charcot-Marie-Tooth disease, axonal, IIa 2II (OMIM:620068, 1/1)
- SLC25A21 (solute carrier family 25 member 21): mitochondrial DNA depletion syndrome 18 (OMIM:618811, 1/1)
- SMCHD1 (structural maintenance of chromosomes flexible hinge domain containing 1): Facioscapulohumeral dystrophy (ORPHA:269, frequent); facioscapulohumeral muscular dystrophy 2 (OMIM:158901, 26/33)
- SOD1 (superoxide dismutase 1): Amyotrophic lateral sclerosis (ORPHA:803, occasional)
- SPG11 (SPG11 vesicle trafficking associated, spatacsin): Charcot-Marie-Tooth disease axonal type 2X (OMIM:616668, 11/29)
- SPTAN1 (spectrin alpha, non-erythrocytic 1): neuronopathy, distal hereditary motor, autosomal dominant 11 (OMIM:620528, 4/4)
- SPTLC1 (serine palmitoyltransferase long chain base subunit 1): Hereditary sensory and autonomic neuropathy type 1 (ORPHA:36386, frequent)
- SPTLC2 (serine palmitoyltransferase long chain base subunit 2): Hereditary sensory and autonomic neuropathy type 1 (ORPHA:36386, frequent)
- SQSTM1 (sequestosome 1): distal myopathy with rimmed vacuoles (OMIM:617158, 4/4); Distal myopathy, Welander type (ORPHA:603, very frequent); Amyotrophic lateral sclerosis (ORPHA:803, occasional)
- SYT2 (synaptotagmin 2): congenital myasthenic syndrome 7 (OMIM:616040, 6/10)
- TAF15 (TATA-box binding protein associated factor 15): Amyotrophic lateral sclerosis (ORPHA:803, occasional)
- TARDBP (TAR DNA binding protein): Amyotrophic lateral sclerosis (ORPHA:803, occasional)
- TBCE (tubulin folding cofactor E): Early-onset progressive encephalopathy-spastic ataxia-distal spinal muscular atrophy syndrome (ORPHA:496756, frequent); encephalopathy, progressive, with amyotrophy and optic atrophy (OMIM:617207, 2/6)
- TBK1 (TANK binding kinase 1): Amyotrophic lateral sclerosis (ORPHA:803, occasional)
- TCAP (titin-cap): autosomal recessive limb-girdle muscular dystrophy type 2G (OMIM:601954)
- TIA1 (TIA1 cytotoxic granule associated RNA binding protein): Distal myopathy, Welander type (ORPHA:603, very frequent)
- TNNT1 (troponin T1, slow skeletal type): nemaline myopathy 5C, autosomal dominant (OMIM:620389, 2/9)
- TPM2 (tropomyosin 2): Typical nemaline myopathy (ORPHA:171436, frequent); Congenital fiber-type disproportion myopathy (ORPHA:2020, occasional)
- TPM3 (tropomyosin 3): Congenital fiber-type disproportion myopathy (ORPHA:2020, occasional)
- TREM2 (triggering receptor expressed on myeloid cells 2): Amyotrophic lateral sclerosis (ORPHA:803, occasional)
- TRPV4 (transient receptor potential cation channel subfamily V member 4): Charcot-Marie-Tooth disease axonal type 2C (OMIM:606071)
- TTN (titin): Hereditary myopathy with early respiratory failure (ORPHA:178464, frequent); Tibial muscular dystrophy (ORPHA:609, frequent); myopathy, myofibrillar, 9, with early respiratory failure (OMIM:603689)
- TYMP (thymidine phosphorylase): Mitochondrial neurogastrointestinal encephalomyopathy (ORPHA:298, frequent)
- UBQLN2 (ubiquilin 2): Amyotrophic lateral sclerosis (ORPHA:803, occasional)
- UNC13A (unc-13 homolog A): Amyotrophic lateral sclerosis (ORPHA:803, occasional)
- VAPB (VAMP associated protein B and C): Amyotrophic lateral sclerosis (ORPHA:803, occasional)
- VCP (valosin containing protein): Autosomal dominant Charcot-Marie-Tooth disease type 2Y (ORPHA:435387, frequent); Adult-onset distal myopathy due to VCP mutation (ORPHA:329478, frequent); Amyotrophic lateral sclerosis (ORPHA:803, occasional)
- VWA1 (von Willebrand factor A domain containing 1): neuronopathy, distal hereditary motor, autosomal recessive 7 (OMIM:619216, 9/17)

Phenotype: Foot dorsiflexor weakness
Weakness of the muscles responsible for dorsiflexion of the foot, that is, of the movement of the toes towards the shin. The foot dorsiflexors include the tibialis anterior, the extensor hallucis longus, the extensor digitorum longus, and the peroneus tertius muscles.
Identifier: HP:0009027
Synonyms: Foot drop; Foot extensor weakness; Footdrop; Inability to heel walk; Inability to walk on heels
Parent terms: is a Limb muscle weakness
